Triple A syndrome
Homo sapiens, Enrichr library Rare Diseases GeneRIF ARCHS4 Predictions

Set type: genes associated with a disease
Resource: https://www.ncbi.nlm.nih.gov/gene/about-generif

Genes (200):
FASTKD4, CCNF, FOXM1, TRMT2A, CYP11A1, MCM2, CCT3, SLC4A2, PHB1, MAF1, MCM5, PHF19, CDCA8, LMNB2, GCN1, FANCI, CDC20, CHERP, SHMT2, ILF3, DYNC2I2, BAG6, KIF22, CDC37, POLD2,
PPIA, MRPS2, LSM4, STAR, FDXR, PSMD3, CDCA5, CYC1, PRMT5, RUVBL2, SND1, PRELID1, CDK16, CCDC124, SLC29A1, TUFM, SZRD1, TUBB, LONP1, HSD3B2, CYP17A1, TK1, AP1B1, GANAB, AHCY,
IFRD2, U2AF2, RBM42, AKT1S1, E2F1, NELFB, NOC2L, CCT5, THOP1, NCAPD3, CDK2, CCNA2, AVPR1A, RBM14, SLC43A3, UBA1, TROAP, VCP, PPAN, TRAP1, PPM1G, INCENP, PLK1, KIF2C, MRPL12,
SULT2A1, ESPL1, MRPL37, LRRC59, SART1, SGTA, SMG5, FDX1, SMARCB1, NCAPD2, NME2, NCLN, MOGS, NR5A1, MYBL2, TOMM40, PRC1, PYCR2, RCC1, CLUH, NUP205, SNRPB, USP5, XRCC6, KIFC1,
ISOC2, SNRPA, PGD, CAD, TPX2, AURKAIP1, CHTF18, SMPD4, RAVER1, DDX56, NUP188, MRPL28, SF3B4, LMNB1, IMPDH2, KHSRP, DDB1, VARS1, KIF20A, HCFC1, PTBP1, SRM, RALY, TYMS, PGAM1,
ZMYND19, STIP1, PPIF, UBE2S, RACGAP1, MCM3, RPL8, LIG1, ZWINT, AURKB, FARSA, ELAC2, PPP4C, HNRNPF, EIF3B, ARF1, ARMC6, ALAS1, TUBG1, GPS1, MCM4, SPAG5, PA2G4, MDH2, C1QBP,
YARS1, NDUFV1, MRPL4, NONO, AK2, PRMT1, GAPDH, SSRP1, PUF60, WDR5, EIF5A, EIF4H, POLD1, TRIM28, FEN1, PRPF19, SLC39A1, EIF3C, SLC1A5, NCAPG2, NCAPH, PES1, TCF19, HSPA9, MCM7,
SCARB1, REXO4, MAP1S, TRIP6, PPP5C, MYBBP1A, IRAK1, ADRM1, CCT7, HDGF, DHX37, C7, ATAD3A, EIF4G1, PARP1, TACC3, DDX54, EIF3G, MRPS34, FPGS, CDC45, TNXA, ALDOA, PKMYT1, CYP21A2
